Gene list: KKU-100
Species: Homo sapiens
Database: Enrichr library DepMap CRISPR GeneDependency CellLines 2023
Set type: genes whose CRISPR knockout reduces the fitness of a cancer cell line
Resource: https://depmap.org/

Genes (577):
BBLN, GPR31, DPM1, KRTAP10-9, KCTD10, GLI4, IL9R, CBX1, SLC38A2, ANXA8L1, FERMT2, MARK3, BTAF1, NME2, TPM4, TSNAXIP1, UBE2E3, ZNF696, TUBB2B, YPEL3, MICOS10, TEPSIN, THAP5, COXFA4, YTHDF2,
ACD, SKIC2, TMEM240, PIGL, LAMTOR4, HAP1, MED24, SOWAHC, SEPTIN2, RBBP7, CCDC43, MED19, ARHGDIA, KRT31, CELF1, DMRTC2, LSM12, TDP2, BRD2, TOX4, CDC25B, PRRC2A, RPUSD4, NCOA4, HSPB9,
RRAGA, SLMAP, OR4N2, VPS4A, DUSP1, ZFR, PMVK, ARHGAP1, CCL3L3, TUSC2, TCERG1, MRPL9, PAFAH1B2, GOLGA8M, C16orf95, TRIR, CDK6, H4C1, EXOC8, RNF41, ICE2, TMCO6, KRAS, CBLL1, DNAJA1,
TDG, SEC23IP, TP73, AKAP13, TEAD1, PSMF1, C16orf86, HYI, TMEM160, SINHCAF, NR2C2AP, BMF, RDM1, WSB2, RPE65, C1orf74, MYG1, COASY, CXCL1, VCL, GDE1, SLC25A10, SPTSSA, XYLT2, ANKRD11,
MAP1LC3B, ICMT, MCMBP, ITGAV, UBIAD1, ZMYM4, MRPL12, TEN1, POLQ, MT2A, PLEKHM1, CFAP57, FRG1, ZNF658, PGAP2, PTDSS1, DNAJB12, BNIP3, FOXM1, SLC35B2, VPS54, ARMC6, MRGPRX3, ZFP36L2, CTDNEP1,
UQCRQ, CSH2, TAF6L, PROCA1, DIAPH1, CCNL2, TM2D3, IGFBP6, NRBF2, PRRC2C, HCFC1R1, DUSP22, AK2, SOX9, FANCL, INHBE, UBAP2L, MPZL1, PPIH, PUS3, MAP2K1, DVL1, MUC20, RBBP8NL, ZNF511,
HNRNPA0, ARHGAP11A, SIGLEC11, PLG, MYBL2, CNIH4, PPM1D, MEMO1, WWTR1, ARHGEF5, ZNF587, PABIR1, CADM4, ZNRD2, UBE3D, MYO1C, RMND5A, STN1, HLA-C, PLPPR2, SMIM3, SPEF1, PPM1G, TSC22D2, ZFAND5,
RAPH1, H4C3, SLC25A42, SULT2B1, MEAF6, ID1, ADPRS, CLTB, METTL17, MT1X, AQP7, POU2F1, CRTC3, XRCC2, KREMEN2, GON7, ZFX, ZMYND8, CENPX, MAF, NAF1, TAFAZZIN, SERHL2, ZDHHC18, MACROH2A1,
ERN2, DCXR, TRIM61, LLPH, BRCA1, BARD1, GTSF1, PIGV, LGALS9B, DROSHA, DHRS4, ZBTB12, ODAD1, CCNT1, SLC25A38, KRTAP5-1, RELA, PLEKHG2, RFX5, UQCC3, CLN6, EIF3L, VPS8, STEEP1, UQCR11,
PIMREG, NFATC2IP, CCND3, RHPN1, OR1E2, SOX15, KIF14, IL4I1, CLEC18B, TRIT1, SUCLG1, PRKRIP1, FPGS, TLCD1, MXRA7, HOXB9, PIGH, UBB, PEX10, SAFB, HLA-A, KRABD5, FAM229A, NSMCE1, ETV5,
SP1, OR6C6, ISG15, KLF10, AKIRIN1, KAT2A, DPH1, PNKP, BAP1, H1-2, BCAP31, ZNF468, DDB2, GYG2, TACC3, RBSN, PLEKHN1, YAP1, NDUFA6, MIMS1, RNF5, SNAP29, OR2T2, CSTF2T, MED23,
DENND10, ISYNA1, JAZF1, OXLD1, HES7, SSH1, NASP, ATXN7L3, ZDHHC11, ZNF185, MED10, CUL2, LENG1, DGKD, KDSR, OR8A1, HIGD2A, RABAC1, PIGY, CNOT9, PDCD6IP, USF2, HES6, DPPA5, NUDT16L1,
EED, CAMLG, TGIF1, PARL, PLA2G6, POT1, KIFBP, KATNB1, EMC4, HNRNPA2B1, LTB4R, RNF168, SETX, PKN2, TAF1D, SSX5, ANKRD52, HK2, PPP4R3A, NKX2-5, LIN7C, OR4D2, UBE4B, DAXX, EGLN1,
MKRN1, BCAR3, WDFY3, SETD5, HUS1, EPN3, PCDHB2, CIAO2A, CCDC137, MRPL58, LZTS3, KIF2C, DEF8, CD27, SLC16A3, MBTD1, TPSAB1, MARCHF9, MAF1, CHD8, FAM50A, MZF1, CIT, SPAG5, STK3,
FOXC1, JMJD6, LRRC73, KLF5, SKI, SELENOH, COX11, SETD2, JPT1, UBFD1, OR7G2, C1D, BRAT1, PHC1, SMG8, BRD1, CHP1, ZNF638, SLC33A1, SLX9, TRAF2, H2AC7, CAST, DUXA, NCOA3,
WDR76, LRRC37A2, FGFR1OP2, TMEM230, MYCBP, VPS45, CNBP, RANBP3, C4orf46, SPNS1, DPM2, TRMU, NCOA6, IER5L, METTL1, C8orf33, SAMD4B, EPOP, PEX11B, FBXW12, CXCL2, SSBP3, EIF4H, EPS8L1, YPEL1,
DNAJB1, BCL9L, COG7, ATP23, PTAR1, CTDSPL2, EPC1, C17orf58, ZBTB45, LIMD2, RNF11, SLC25A5, MANF, IMPDH2, LCE3A, DSCC1, FAAP20, SFR1, TAF5L, PTMS, CYP2A13, RCE1, BRCA2, GLRX5, PTBP1,
OST4, TMEM165, CEP97, NUTM2A, E2F1, NFE2L2, TMEM53, HSPA14, AP1G1, RTN3, CTXN1, TMSB10, CNOT2, PSPC1, CHKA, FAF2, DPH2, CHTF18, MRPS28, ATP5ME, MFSD1, KRTAP4-3, POLR2M, HADHB, SPIC,
STUB1, MC1R, CRAMP1, CNOT11, RHBDF1, ALG5, IMMT, UBE2H, OR4K1, TRIM28, ATP5MG, PTK2, ITGB5, COG6, GCN1, H4C4, PYURF, KLHL11, ZFC3H1, THUMPD1, TWF1, NDUFS2, SAP130, SLC6A9, RAC3,
HNRNPR, HAPLN2, HMCES, HID1, PEF1, CSDE1, ELMO2, CA5A, LGALS3BP, TM2D2, GET4, TSPYL5, PDCD5, GOLGA6B, TRNP1, ZC3H3, TLN1, TYRO3, KRTCAP2, CCDC85B, CD44, PXN, ADNP, RAB13, CAMSAP2,
UBE2Z, LIG1, TIPARP, TMEM127, FKBP1A, H3C4, CEP295, NXT1, SCNN1D, RBM34, RAD54L2, KNTC1, SIM2, NDUFA8, LDB1, RPP25L, TRMT1, HEMK2, MZT2A, TADA2A, FAAP100, KIAA1143, SUCLA2, HNRNPA1L2, MPV17L2,
MDM2, WBP4, TRPM4, YJEFN3, DPPA2, PRUNE1, USP17L13, SPINT1, WDR48, AKTIP, PIGS, EPC2, TNKS, SLC25A37, KIF18B, TIPRL, PPME1, SOCS3, SLC1A5, NDUFA5, MIOS, MARK2, BRIP1, REV3L, SUZ12,
USE1, FADD, TESMIN, BRMS1, H2AC8, C9orf78, FOXK1, USF1, SIMC1, DPM3, NR4A2, RSPH9, PHF12, DLG5, RRAGC, HJV, BEND3, TAPT1, CDH24, SETDB1, COIL, TFAP4, TEFM, METTL15, ARPP19,
RSAD1, RASA4
